# dCMP deaminase activity

Organism: Canis lupus familiaris
Source: Gene Ontology annotations
Aspect: molecular function
Evidence codes: IBA biological aspect of ancestor; IEA electronic annotation

Catalysis of the reaction: dCMP + H2O = dUMP + NH4+.

Genes annotated directly (2):
- CDADC1 (cytidine and dCMP deaminase domain containing 1): enables, IBA; IEA
- DCTD (dCMP deaminase): enables, IEA

Identifier: GO:0004132
Parent terms: is a hydrolase activity, acting on carbon-nitrogen (but not peptide) bonds, in cyclic amidines; is a deaminase activity
